Organism: Homo sapiens
Source: DSigDB
Evidence: approved drug, PubChem bioassay activity

Targets (29):
- ADRA1D (adrenoceptor alpha 1D): IC50 0.032 uM
- ADRA2A (adrenoceptor alpha 2A): IC50 0.183 uM
- ADRA2B (adrenoceptor alpha 2B): IC50 0.311 uM
- ADRA2C (adrenoceptor alpha 2C): IC50 0.095 uM
- CHRM3 (cholinergic receptor muscarinic 3): IC50 0.039 uM
- CHRM4 (cholinergic receptor muscarinic 4): IC50 0.02 uM
- CHRM5 (cholinergic receptor muscarinic 5): IC50 0.00837 uM
- CYP1A2 (cytochrome P450 family 1 subfamily A member 2)
- CYP2C19 (cytochrome P450 family 2 subfamily C member 19): IC50 0.6 uM; Potency 6.3096 uM; Potency 15.8489 uM
- CYP2C9 (cytochrome P450 family 2 subfamily C member 9)
- CYP2D6 (cytochrome P450 family 2 subfamily D member 6 (gene/pseudogene)): Potency 0.7943 uM; Potency 2.5119 uM; IC50 3.0 uM
- CYP3A4 (cytochrome P450 family 3 subfamily A member 4): Potency 2.5119 uM; Potency 10.0 uM
- DRD1 (dopamine receptor D1): IC50 1.535 uM
- DRD2 (dopamine receptor D2): IC50 0.136 uM
- DRD3 (dopamine receptor D3): IC50 0.00734 uM
- HRH1 (histamine receptor H1): IC50 0.000421 uM
- HRH2 (histamine receptor H2): IC50 0.37 uM
- HTR2A (5-hydroxytryptamine receptor 2A): IC50 0.032 uM
- HTR2B (5-hydroxytryptamine receptor 2B): IC50 0.036 uM
- HTR2C (5-hydroxytryptamine receptor 2C): IC50 0.099 uM
- HTR6 (5-hydroxytryptamine receptor 6): IC50 0.077 uM
- KCNH2 (potassium voltage-gated channel subfamily H member 2): IC50 0.3951 uM
- SIGMAR1 (sigma receptor chaperone 1): IC50 0.034 uM
- SLC22A1 (solute carrier family 22 member 1): IC50 4.9 uM
- SLC6A2 (solute carrier family 6 member 2): IC50 3.086 uM
- SLC6A3 (solute carrier family 6 member 3): IC50 0.678 uM
- TDP1 (tyrosyl-DNA phosphodiesterase 1): Potency 21.136 uM; Potency 26.6086 uM
- THPO (thrombopoietin): Potency 10.0 uM
- TP53 (tumor protein p53): Potency 12.5893 uM

Compound: clemastine
